# PMC7924267-media-9.xlsx-CD8 T Cell Up-Feature

Organism: Homo sapiens
Source: Enrichr library Rummagene signatures
Set type: gene sets mined from supplementary tables of open-access papers
Resource: https://rummagene.com/

Labelled up (1611):
AAK1, ABCA2, ABCA7, ABCB1, ABCC10, ABCD2, ABHD17A, ABHD17B, ABI1, ABTB1, ABTB3, ACAP1, ACBD5, ACOT7, ACSF3, ACSS1, ACTL6A, ACTR1B, ACTR6, ADA, ADAM19, ADAM22, ADAM8, ADAMTS17, ADARB2,
ADAT1, ADCY7, ADGRE2, ADGRE5, ADGRG5, AGAP2, AGK, AGO2, AHSA1, AHSP, AKNA, AKT3, AKTIP, ALAS2, ALG13, ALKBH8, ALOX5AP, AMMECR1, AMN1, ANAPC1, ANAPC16, ANAPC2, ANGEL2, ANK1, ANK3,
ANKH, ANKMY1, ANKRD11, ANKRD12, ANKRD13C, ANKRD13D, ANKRD28, ANKRD44, ANKRD46, ANKRD49, ANKZF1, ANO9, ANP32E, ANTXR2, ANTXRL, ANXA1, ANXA2R, ANXA6, AOAH, AP2B1, AP3M2, AP4S1, AP5M1, APBA2, APBB1IP,
APMAP, APOBEC3B, APOBEC3D, APOBEC3F, APOBEC3G, APOBEC3H, ARAP2, ARB2A, ARHGAP15, ARHGAP25, ARHGAP26, ARHGAP30, ARHGAP35, ARHGAP4, ARHGAP45, ARHGAP9, ARHGDIB, ARHGEF1, ARHGEF3, ARHGEF6, ARHGEF7, ARHGEF9, ARID1B, ARID2, ARID4B,
ARID5B, ARL4C, ARL6IP5, ARPC5L, ARRDC1, ARRDC5, ASB2, ASCC2, ASNS, ATF7IP, ATG12, ATG16L1, ATG2B, ATG5, ATM, ATOSA, ATP11B, ATP13A1, ATP2A3, ATP2B4, ATP6V0A2, ATP6V1G2, ATP8A1, ATP8B2, ATR,
ATRX, ATXN1, ATXN2L, AXIN1, AZIN2, B3GAT1, BANP, BATF, BAZ1A, BAZ1B, BBIP1, BCL11B, BCL2, BCL9L, BFSP2, BICDL1, BICRAL, BID, BIN2, BIRC6, BLK, BLMH, BMAL1, BORCS5, BPTF,
BRAT1, BRD9, BRF1, BRIX1, BTG1, BUB3, C1GALT1, C2CD2L, CA10, CAB39, CACNA1I, CACYBP, CALHM1, CALY, CAMK2G, CAMK4, CAMTA2, CAND1, CAP1, CAPRIN1, CAPRIN2, CAPZB, CARD11, CARMIL2, CARNMT1,
CASD1, CASK, CASP6, CASP8, CATSPERB, CBFB, CBLB, CCDC134, CCDC136, CCDC137, CCDC66, CCDC7, CCDC88B, CCDC88C, CCDC91, CCDC97, CCL18, CCL3, CCL3L1, CCL3L3, CCL4, CCL4L1, CCL4L2, CCL5, CCM2,
CCND2, CCND3, CCNDBP1, CCR2, CCR4, CCR5, CCR6, CCR7, CCR9, CCSER2, CCT4, CD101, CD2, CD200R1, CD200R1L, CD226, CD244, CD247, CD27, CD28, CD37, CD3D, CD3E, CD3G, CD40LG,
CD44, CD48, CD5, CD52, CD53, CD6, CD69, CD7, CD70, CD8A, CD8B, CD8B2, CD96, CDC14A, CDC42EP3, CDC42SE2, CDCA7, CDHR1, CDK11A, CDK11B, CDK5RAP1, CDK5RAP2, CDK5RAP3, CDKN1B, CDKN2A,
CDKN2D, CEACAM21, CELF2, CENPK, CEP104, CEP128, CEP135, CEP43, CEP57, CEP78, CEP85L, CGGBP1, CHD3, CHORDC1, CHST11, CHST12, CIAO1, CLASP1, CLDND1, CLEC2D, CLIP4, CLSTN1, CLYBL, CMC1, CMIP,
CMTR1, CNOT1, CNOT11, CNOT6L, CNTRL, COG4, COL10A1, COLGALT2, COPS3, CORO1A, COTL1, COX10, CPA5, CPNE1, CPNE7, CPSF1, CRACR2A, CRBN, CRCP, CREBZF, CREM, CRHR1, CRLF3, CRTAM, CRYBG1,
CRYBG2, CSK, CSNK1G3, CST7, CST8, CTAGE1, CTAGE15, CTAGE4, CTAGE6, CTAGE8, CTAGE9, CTC1, CTDSPL2, CTLA4, CTR9, CTSW, CUTC, CWC22, CWC25, CWF19L1, CXCR3, CXCR4, CXCR6, CYBA, CYFIP2,
CYLD, CYP2R1, CYREN, CYRIB, CYTH1, CYTH4, CYTIP, D2HGDH, DCAF1, DCAF17, DCK, DDB2, DDC, DDHD1, DDX11, DDX11L8, DDX12P, DDX23, DDX50, DDX51, DEF6, DEK, DENND1B, DENND1C, DENND2D,
DENND4A, DENND6A, DERL1, DGKA, DGKZ, DHX9, DIAPH1, DIP2A, DIPK1A, DMTN, DNAJA3, DNAJB1, DNAJB14, DNAJB4, DNAJB6, DNHD1, DOCK10, DOCK11, DOCK2, DOCK8, DOK2, DPF3, DPH7, DPM1, DPP4,
DPP7, DTHD1, DTNB, DTNBP1, DUSP10, DUSP16, DUSP2, DUSP4, DYRK1A, DYRK2, E2F3, EARS2, EEIG1, EHD1, EHMT2, EIF2B5, EIF3M, EIF4A2, EIF4E, EIF4E3, EIF5, EIPR1, ELF1, ELK4, ELMO1,
ELOVL4, ELOVL5, ELOVL6, ELP3, EMB, EML2, EML4, EML5, EMSY, ENTPD4, EOMES, EPB41, EPB42, EPHA1, EPS15, ERAP1, ERICH1, ERMN, ERMP1, ERN1, ESYT1, ETS1, EVI2A, EVI2B, EVL,
EXOC1L, EXOG, EXOSC6, F2R, FABP9, FAM107B, FAM117A, FAM133A, FAM133B, FAM169A, FAM3C, FAM78A, FANCI, FASLG, FASTKD4, FBRS, FBXL17, FBXO3, FBXO33, FBXO45, FBXO7, FBXW7, FCHO1, FCMR, FCRL3,
FCRL5, FCRL6, FGD3, FHIP2A, FKBP3, FKBP5, FLI1, FMNL1, FNBP1, FNDC9, FOXD4, FOXD4L1, FOXD4L3, FOXD4L4, FOXD4L5, FOXD4L6, FOXI1, FOXN2, FOXN3, FOXO1, FOXP1, FRMPD3, FUT8, FXYD5, FXYD7,
FYB1, FYCO1, FYN, FZR1, G2E3, G3BP2, GAB3, GABPA, GABPB2, GAK, GALM, GALNT3, GATA3, GBP5, GEMIN2, GFI1, GGA3, GGNBP2, GIMAP4, GIMAP5, GIMAP7, GIT2, GLCCI1, GLIPR1, GLMN,
GMEB2, GMFG, GMIP, GML, GNAO1, GNAS, GNB1L, GNB5, GNG2, GNGT2, GNPTAB, GPD1L, GPN2, GPR132, GPR155, GPR171, GPR174, GPR18, GPR19, GPR55, GPR65, GPR68, GPRIN3, GPSM3, GRAMD1B,
GRAP2, GREM2, GRIPAP1, GRK2, GRK6, GSDMD, GSPT1, GTF2A1, GTF2B, GTF3A, GTPBP6, GXYLT1, GYPA, GYPB, GYPE, GZMA, GZMB, GZMH, GZMK, GZMM, H1-10, H1-3, H2AC18, H2AC19, H2AC21,
H2AC25, H2AC4, H2AC7, H2AC8, H2BC26, H2BC5, HABP4, HACD4, HACL1, HASPIN, HAVCR1, HBA1, HBA2, HBB, HBD, HBS1L, HCLS1, HCN2, HCST, HDAC4, HEATR9, HECA, HELB, HEMGN, HENMT1,
HERC1, HERC6, HERPUD2, HEXD, HHAT, HIVEP2, HKDC1, HLA-DOB, HMGB2, HNRNPA3, HNRNPH3, HNRNPL, HNRNPLL, HNRNPUL1, HPRT1, HS3ST3B1, HSD17B7, HSH2D, HSP90AA1, HSP90AA4P, HSPA1B, HSPA8, HSPH1, HTATSF1, HUWE1,
ICOS, ID2, IDH2, IDUA, IFNB1, IFNG, IK, IKZF1, IKZF2, IKZF3, IL10RA, IL12RB1, IL12RB2, IL16, IL17RA, IL18R1, IL18RAP, IL2, IL20, IL21R, IL23R, IL27RA, IL2RA, IL2RB, IL2RG,
IL7R, IL9R, ING5, INKA2, INPP4A, INPP4B, INPP5D, INSL3, INSYN2B, INTS6, INTS6L, INTS7, IPCEF1, IQGAP2, IQSEC1, IRAG2, IRF4, IRF7, IRGM, ISG20, ISOC1, ITFG2, ITGA4, ITGAE, ITGAL,
ITGB2, ITGB7, ITK, ITM2A, ITPKB, ITPRIPL1, JADE1, JAK1, JAK3, JAKMIP1, JAKMIP2, JAML, JMY, KANSL1, KANSL2, KANSL3, KAT2B, KAT6A, KAT6B, KCNA2, KCNA3, KCNAB2, KCNQ5, KCTD13, KCTD9,
KDM2B, KDM4C, KEL, KIAA0040, KIAA0586, KIAA0825, KIF20B, KIF21A, KIF21B, KIF2A, KIF3A, KIF5C, KIFC2, KIR2DL1, KIR2DL2, KIR2DL3, KIR2DL4, KIR2DL5A, KIR2DL5B, KIR2DP1, KIR2DS1, KIR2DS2, KIR2DS3, KIR2DS4, KIR2DS5,
KIR3DL1, KIR3DL2, KIR3DL3, KIR3DP1, KIR3DS1, KLC2, KLF1, KLF12, KLF2, KLHDC4, KLHL27, KLHL9, KLRB1, KLRC1, KLRC2, KLRC4, KLRC4-KLRK1, KLRD1, KLRG1, KLRK1, KMT2A, KMT2E, KNTC1, KRABD5, KRT1,
KRTAP12-2, KRTAP12-3, KYAT3, L3MBTL3, LAG3, LANCL1, LARP7, LASP1, LAT, LAX1, LCK, LCP1, LCP2, LDLRAD4, LEF1, LEMD3, LEPROTL1, LGR6, LIG3, LIN54, LINC02210-CRHR1, LMF1, LMF2, LMNB1, LNPEP,
LPAR2, LPIN1, LPIN2, LPXN, LRBA, LRRC37A, LRRC37A2, LRRC37A3, LRRC37B, LRRC63, LSM14A, LSM8, LSP1, LTA, LTB, LTN1, LY75, LY75-CD302, LY9, LYAR, LYST, MAGED1, MAP2K2, MAP2K6, MAP3K10,
MAP3K14, MAP3K5, MAP4K1, MAPK1, MAPRE2, MARCHF8, MARK2, MAST3, MATK, MBNL1, MBOAT1, MBOAT4, MBP, MCCC2, MCF2, MCM6, MCM7, MCOLN2, MCUB, MDFIC, MDGA1, MEAK7, MECP2, MED15, MED23,
MED27, MED31, MEI1, METAP1, METTL14, METTL3, METTL4, METTL9, MFSD8, MGA, MGAT4A, MGAT5, MIA2, MICAL1, MIGA2, MITD1, MLLT3, MLLT6, MMP25, MMS22L, MNDA, MOB3A, MPHOSPH9, MPP7, MPZL3,
MREG, MRPL58, MRPS14, MRPS31, MRPS6, MRPS9, MSI2, MSL3, MSN, MTERF4, MTIF3, MTMR1, MTO1, MTR, MTX3, MUS81, MVB12B, MXD4, MYBL1, MYCBP2, MYH9, MYO1F, MYO1G, MYO5A, N4BP2,
NAA16, NAA50, NABP1, NAP1L2, NAP1L4, NBEAL2, NCALD, NCAPD3, NCBP1, NCK1, NCK2, NCKAP1L, NCOA2, NCOR2, NDC80, NDUFAF7, NEDD1, NEK7, NELL2, NFATC2, NFATC2IP, NFATC3, NGLY1, NHERF1, NIBAN1,
NIN, NIPA1, NIPBL, NKAP, NKG7, NKTR, NLRC3, NLRC5, NLRP1, NLRP6, NMI, NMT2, NNT, NOL11, NOL4L, NOP58, NR2C2, NSMAF, NSMCE3, NSUN5, NSUN5P2, NT5C, NT5C3A, NUB1, NUDT10,
NUDT11, NUDT4, NUGGC, NUP153, NUP210, NUP35, NUP43, NUP50, NUP88, NXPE3, OARD1, ODF2L, OGA, OGG1, OGT, OPRM1, OR4D1, OR5B12, OR8B12, OR8K1, ORC2, OSBPL3, OSBPL8, OSGEPL1, OTOF,
OTOR, OTUD5, OTULIN, OXCT1, OXNAD1, P2RX5, P2RY10, PACS1, PACSIN1, PAG1, PAIP1, PAK2, PAN3, PAPOLG, PARP10, PARP4, PARP8, PARVG, PASK, PATL2, PAXX, PBX4, PBXIP1, PCED1B, PCF11,
PCID2, PCNP, PCNX1, PCNX2, PCNX3, PCSK7, PDCD1, PDCD10, PDCD4, PDE3B, PDE6D, PDE7A, PDGFD, PDK1, PDZD8, PECR, PELP1, PFKP, PGGHG, PGK1, PHACTR2, PHC3, PHF11, PHF19, PHF20,
PHF6, PHF8, PHOSPHO1, PHOX2B, PHTF2, PICALM, PIGB, PIGH, PIK3CD, PIK3CG, PIK3IP1, PIK3R1, PIK3R5, PIM2, PIP4K2A, PITPNC1, PKN1, PLA2G6, PLCB1, PLCB2, PLCG1, PLCH2, PLCL2, PLCXD2, PLEKHA2,
PLEKHF1, PLSCR5, PLXDC1, PMS1, PNMA3, PNMA5, POC5, POLM, POLR3E, POMT1, PPHLN1, PPIE, PPIL2, PPM1K, PPOX, PPP1R10, PPP1R11, PPP1R12A, PPP1R16B, PPP1R2, PPP1R21, PPP1R2B, PPP1R2P1, PPP2R2B, PPP2R2D,
PPP2R5C, PPP3CC, PPP4R3A, PPP6R1, PPP6R3, PPTC7, PPWD1, PRDM1, PRDM13, PRDM8, PREP, PREX1, PRF1, PRKACB, PRKCB, PRKCH, PRKCQ, PRKX, PRKY, PRP4K, PRPF3, PRPF6, PRR33, PRR5, PRRC2B,
PRRC2C, PSD4, PSMA1, PSME3IP1, PSME4, PSPC1, PSTPIP1, PTGDR, PTGER2, PTGER4, PTGR3, PTH2, PTK2B, PTPN22, PTPN4, PTPN7, PTPRA, PTPRC, PTPRCAP, PTPRJ, PURA, PVRIG, PXYLP1, PYHIN1, PZP,
QRICH1, QSOX2, QTMAN, R3HDM1, R3HDM2, RAB11A, RAB11FIP4, RAB15, RAB27A, RAB35, RAB39B, RAB3IP, RAB8B, RAB9A, RABGAP1L, RAC2, RAD21, RANBP2, RANBP9, RAP1A, RAP1B, RAP1BL, RAP1GDS1, RAPGEF1, RASA1,
RASA2, RASA3, RASAL3, RASGEF1A, RASGRF2, RASGRP1, RASGRP2, RASSF1, RBL2, RBM14, RBM14-RBM4, RBM15, RBM38, RBM4, RC3H2, RCAN3, RCSD1, RDH13, RELCH, RESF1, REST, RETREG1, RETREG3, REXO1, RFLNB,
RFPL1, RFPL2, RFPL3, RFPL4A, RFPL4AL1, RFTN1, RFWD3, RFXAP, RGS1, RGS10, RGS14, RGS9, RHAG, RHCE, RHD, RHOF, RHOH, RIC8B, RICTOR, RIN3, RINL, RIPOR2, RLF, RLN1, RLN2,
RMP64, RNASEH2B, RNASEL, RNF10, RNF115, RNF125, RNF157, RNF166, RNF19A, RNF20, RNF213, RNF216, RNF34, RNF38, RNF44, RNGTT, RORA, RPA1, RPAP2, RPAP3, RPRD2, RPS29, RPS6KA3, RPS6KA5, RPS6KB2,
RSBN1L, RSF1, RSRC2, RTCA, RUBCN, RUNDC3A, RUNX1, RUNX2, RUNX3, S100PBP, S1PR4, SACM1L, SAFB2, SAMD3, SAMM50, SAMSN1, SAP130, SARAF, SARM1, SASH3, SASS6, SBK1, SC5D, SCML4, SDHA,
SDHAF3, SECISBP2, SEL1L3, SELENOI, SELL, SELPLG, SEMA4D, SENP7, SEPSECS, SEPTIN1, SEPTIN6, SEPTIN7, SERBP1, SERGEF, SERINC5, SERPINB9, SF3B3, SFI1, SFMBT2, SFXN1, SGTB, SH2D1A, SH2D2A, SH3KBP1, SHFL,
SHISAL2A, SIAH2, SIDT1, SIGIRR, SIK3, SIKE1, SIN3A, SIPA1, SIRAL2, SIRPB1, SIRPG, SIRT7, SIT1, SKA2, SKAP1, SKI, SLA, SLA2, SLAIN1, SLAMF1, SLAMF6, SLAMF7, SLC14A1, SLC16A7, SLC17A3,
SLC25A12, SLC25A42, SLC25A53, SLC27A2, SLC35D1, SLC35D3, SLC35E2A, SLC35E2B, SLC35G3, SLC35G4, SLC35G5, SLC35G6, SLC38A1, SLC4A1, SLC4A10, SLC4A7, SLC52A1, SLC52A2, SLC60A2, SLC66A3, SLC6A19, SLC6A5, SLC7A5, SLC7A6, SLC7A6OS,
SLC9B2, SLF1, SLFN11, SLFN12, SLFN12L, SLFN13, SLFN5, SMAP2, SMARCA2, SMC2, SMC3, SMC6, SMCHD1, SMYD2, SNIP1, SNRNP200, SNRNP70, SNRPA, SNTB2, SNX20, SOD1, SORL1, SOS1, SP100, SP110,
SP140, SP140L, SP2, SP3, SP4, SPNS3, SPOCK2, SPSB3, SPTA1, SPTY2D1, SRGN, SRPK2, SRSF5, SRSF7, SSBP4, SSH2, SSTR3, ST3GAL1, ST6GAL1, ST8SIA1, ST8SIA4, STAG1, STAMBPL1, STAT4, STAT5B,
STIM1, STIM2, STIP1, STK10, STK11IP, STK17B, STK26, STK38, STK39, STK4, STRIP1, STYK1, SUCLG2, SUN2, SUPT3H, SURF4, SUSD3, SVIP, SYAP1, SYNE2, SYNE3, SYNGR3, SYNM, SYNRG, SYTL1,
SYTL2, SYTL3, TAB2, TACC3, TAF1, TAF11, TAF1L, TAF7, TAFA1, TAGAP, TAMM41, TAS2R19, TAS2R20, TAS2R30, TAS2R31, TAS2R33, TAS2R36, TAS2R43, TAS2R45, TAS2R46, TAS2R50, TASOR, TATDN3, TBC1D1, TBC1D10C,
TBC1D31, TBCC, TBCD, TBL1X, TBL1XR1, TBL1Y, TBPL1, TBX20, TBX21, TBXT, TC2N, TCEANC2, TCF7, TCHP, TCOF1, TCP1, TENT4B, TENT5C, TEPSIN, TESC, TESPA1, TFB1M, TFPT, TFR2, TG,
THEMIS, THOC3, TIAL1, TIGIT, TIMD4, TIPRL, TLE4, TMC6, TMC8, TMEM107, TMEM128, TMEM131L, TMEM154, TMEM156, TMEM181, TMEM229B, TMEM259, TMEM267, TMEM50A, TMEM65, TMEM71, TMX4, TNF, TNFAIP3, TNFAIP8,
TNFRSF1B, TNFRSF25, TNFSF12, TNFSF12-TNFSF13, TNFSF8, TNFSF9, TNIK, TNIP3, TNK2, TNKS2, TNRC6B, TNRC6C, TOGARAM2, TOP2B, TOPBP1, TOR1AIP1, TOX, TOX4, TPP2, TPR, TRAF1, TRAF2, TRAF3IP3, TRAF5, TRAPPC10,
TRAPPC6B, TRAT1, TRERF1, TRIB2, TRIM10, TRIM46, TRIM50, TRIM66, TRIM69, TRMT13, TRMT2B, TRRAP, TSEN15, TSEN54, TSHZ1, TSLIG3B, TSPAN32, TSPAN5, TTC13, TTC16, TTC24, TTC33, TTC39C, TTC9, TTF1,
TTLL1, TTPAL, TUBA4A, TUT4, TUT7, TXK, UBA3, UBAC2, UBALD2, UBASH3A, UBE2D2, UBE2G1, UBE2I, UBE2N, UBE2NL, UBE4A, UBL3, UBQLN2, UCHL5, UGP2, UHRF1, UHRF2, ULK3, UNC93A, UPP2,
USF2, USP15, USP16, USP20, USP28, USP3, USP36, USP38, USP42, USP7, USP9Y, USPL1, UTRN, UTS2, UTY, UXS1, VAV1, VCPIP1, VHL, VILL, VMA12, VOPP1, VPS11, VPS13A, VPS26A,
VPS26B, VPS37B, VPS51, VRK1, VWA8, WAS, WASHC3, WBP11, WDR20, WDR33, WDR37, WDR48, WDR59, WDR64, WHAMM, WIPF1, WNK1, WNT10B, WWP1, XCL1, XCL2, XPA, XPC, XPO6, XPO7,
XTBD1, XYLT1, YAF2, YARS1, YJU2, YOD1, YPEL1, YPEL3, YWHAB, ZAP70, ZBP1, ZBTB11, ZBTB49, ZC3H12B, ZC3H12D, ZC3H6, ZC3HAV1, ZC4H2, ZCCHC17, ZDHHC13, ZEB1, ZFAND2B, ZFP14, ZFP36L2, ZFPM1,
ZFYVE27, ZFYVE28, ZHX2, ZNF117, ZNF12, ZNF236, ZNF276, ZNF383, ZNF407, ZNF48, ZNF483, ZNF490, ZNF512, ZNF569, ZNF595, ZNF652, ZNF683, ZNF707, ZNF708, ZNF716, ZNF718, ZNF726, ZNF728, ZNF732, ZNF76,
ZNF791, ZNF800, ZNF821, ZNF827, ZNF831, ZNF90, ZNRF2, ZRSR2, ZRSR2P1, ZSCAN25, ZZEF1

Study: PMC7924267
